GO term: cytochrome-c oxidase activity
Species: Saccharomyces cerevisiae S288C
Database: Gene Ontology annotations
Description: Catalysis of the reaction: 4 Fe(II)-[cytochrome c] + O2 + 8 H+(in) = 4 Fe(III)-[cytochrome c] + 2 H2O + 4 H+(out).
Identifier: GO:0004129
Synonyms: cytochrome c oxidase activity
Parent terms: is a electron transfer activity; is a proton transmembrane transporter activity; is a oxidoreduction-driven active transmembrane transporter activity; is a oxidoreductase activity, acting on a heme group of donors; is a active monoatomic ion transmembrane transporter activity
Aspect: molecular function
Evidence codes: EXP inferred from experiment; IBA biological aspect of ancestor; IDA direct assay; IEA electronic annotation; IMP mutant phenotype; RCA reviewed computational analysis

Genes annotated directly (16):
- COX8 (cytochrome c oxidase subunit VIII): contributes to, IDA PMID:1331058; IDA PMID:7851399
- AI3 (intron-encoded DNA endonuclease aI3): contributes to, IBA | enables, IEA
- COX2 (cytochrome c oxidase subunit 2): contributes to, IDA PMID:1331058; IDA PMID:7851399; IBA | enables, EXP PMID:30598554; IEA
- COX5B (cytochrome c oxidase subunit Vb): contributes to, IMP PMID:2986105
- COX1 (cytochrome c oxidase subunit 1): contributes to, IDA PMID:1331058; IDA PMID:7851399; IBA | enables, EXP PMID:30598554; IEA
- COX6 (cytochrome c oxidase subunit VI): contributes to, IDA PMID:1331058; IDA PMID:7851399
- COX5A (cytochrome c oxidase subunit Va): contributes to, IMP PMID:1847916
- AI5_ALPHA (intron-encoded DNA endonuclease aI5 alpha): contributes to, IBA | enables, IEA
- COX12 (cytochrome c oxidase subunit VIb): contributes to, IDA PMID:1331058; IBA
- AI2 (intron-encoded reverse transcriptase aI2): enables, IEA
- COX9 (cytochrome c oxidase subunit VIIa): contributes to, IDA PMID:1331058; IDA PMID:7851399; IBA
- COX4 (cytochrome c oxidase subunit IV): contributes to, IDA PMID:1331058; IDA PMID:7851399
- COX7 (cytochrome c oxidase subunit VII): contributes to, IDA PMID:1331058; IDA PMID:7851399
- COX13 (cytochrome c oxidase subunit VIa): contributes to, IDA PMID:1331058; IDA PMID:7851399
- AI4 (intron-encoded DNA endonuclease aI4): contributes to, IBA | enables, IEA
- COX3 (cytochrome c oxidase subunit 3): contributes to, IDA PMID:1331058; IDA PMID:7851399; IBA | enables, EXP PMID:30598554; IEA

Complexes and other annotated entities (2):
- Mitochondrial respiratory chain complex IV, COX5A variant: enables, IDA PMID:7851399; RCA (part of aerobic electron transport chain; occurs in cytosol; has input dioxygen; has input ferrocytochrome c; has output water)
- Mitochondrial respiratory chain complex IV, COX5B variant: enables, IDA PMID:7851399
